Organism: Homo sapiens
Source: miEAA, miRWalk GO mature

microRNAs (90):
hsa-let-7b-5p hsa-let-7c-5p hsa-let-7e-5p hsa-miR-1-3p hsa-miR-100-5p hsa-miR-101-3p hsa-miR-103a-3p hsa-miR-106b-3p hsa-miR-106b-5p hsa-miR-10b-5p hsa-miR-122-5p hsa-miR-1229-3p hsa-miR-124-3p hsa-miR-125a-5p hsa-miR-125b-5p hsa-miR-1260b hsa-miR-128-3p hsa-miR-130a-3p hsa-miR-130b-3p hsa-miR-130b-5p hsa-miR-133a-3p hsa-miR-140-5p hsa-miR-141-3p hsa-miR-146b-5p hsa-miR-148b-3p
hsa-miR-149-5p hsa-miR-150-5p hsa-miR-155-5p hsa-miR-181b-5p hsa-miR-181d-5p hsa-miR-182-5p hsa-miR-185-5p hsa-miR-186-5p hsa-miR-18a-3p hsa-miR-1910-5p hsa-miR-192-5p hsa-miR-193b-3p hsa-miR-194-5p hsa-miR-199a-5p hsa-miR-19b-3p hsa-miR-200a-3p hsa-miR-200b-3p hsa-miR-200c-3p hsa-miR-205-5p hsa-miR-20a-3p hsa-miR-21-5p hsa-miR-215-5p hsa-miR-22-3p hsa-miR-221-3p hsa-miR-223-3p
hsa-miR-23b-3p hsa-miR-24-3p hsa-miR-25-3p hsa-miR-26b-5p hsa-miR-27b-3p hsa-miR-301a-3p hsa-miR-302a-3p hsa-miR-30a-3p hsa-miR-30b-5p hsa-miR-30c-5p hsa-mir-31 hsa-miR-31-3p hsa-miR-31-5p hsa-miR-320a-3p hsa-miR-320c hsa-miR-324-3p hsa-miR-324-5p hsa-miR-335-5p hsa-miR-338-3p hsa-miR-339-5p hsa-miR-33a-5p hsa-miR-34a-5p hsa-miR-34b-5p hsa-miR-34c-5p hsa-miR-370-3p
hsa-miR-374a-5p hsa-miR-375-3p hsa-miR-429 hsa-miR-548b-3p hsa-miR-590-3p hsa-miR-615-3p hsa-miR-652-3p hsa-miR-7-5p hsa-miR-744-5p hsa-miR-877-3p hsa-miR-877-5p hsa-miR-9-5p hsa-miR-92a-3p hsa-miR-92b-3p hsa-miR-935

microRNA set: GO0007519 skeletal muscle tissue development
